Organism: Homo sapiens
Source: LncTarD

Positively regulated targets (1):
- SIRT1 (sirtuin 1): Diabetic retinopathy, ceRNA(miR-128-3p), cell proliferation(-);cell migration(-); PMID 32572899

Regulator (lncRNA or gene): MIR497HG (mir-497-195 cluster host gene)
